# ICD10:H355

Organism: Homo sapiens
Source: DISEASES (Jensen lab), knowledge channel; confidence from 1 to 5

Genes annotated directly (1):
- BEST1 (bestrophin 1): confidence 5, MedlinePlus
